Organism: Homo sapiens
Source: CellMarker 2.0
Tissue: Peripheral blood
Condition: Renal Cell Carcinoma

Marker genes (1):
- CD79A (CD79a molecule): experiment (PMID 32073142)

Cell type: Naive B cell, Peripheral blood, Renal Cell Carcinoma
Cell Ontology: CL:0000788
Papers: Characteristics, dynamic changes, and prognostic significance of TCR repertoire profiling in patients with renal cell carcinoma. The Journal of pathology 2020 (PMID 32073142)
